Organism: Mus musculus
Source: MSigDB 2026.2.Mm, Mammalian Phenotype Ontology

Members (158):
Adgrg3, Aicda, Aire, Aldh1l2, Apoe, Arhgef1, Arhgef4, Arpc1b, Atm, Avpr1a, Bach2, Bank1, Bcl2, Bcl2l11, Bcl3, Birc3, Blnk, Bmf, Car9, Card11, Ccr6, Cd209a, Cd22, Cd6, Cd72,
Cd79b, Cdkn2b, Cebpe, Clec4d, Clpp, Cog6, Cr2, Cttnbp2, Cxcl13, Cxcr4, Cyld, Cyp19a1, Dicer1, Dlk1, Dock2, Dph6, Ebf1, Efhd2, Elmo1, Eps15, Esr1, Ets1, Fam72a, Fas, Fasl,
Fbn1, Fcgr2b, Fcmr, Fen1, Fli1, Fnip1, Ftx, Gapt, Gnrh1, Gt(ROSA)26Sor, Hax1, Icos, Ifih1, Igha, Ighg1, Ighg2c, Ighm, Igkc, Ikzf1, Ikzf3, Il10, Il2, Il2rb, Inpp5d, Irf1,
Irf8, Itgb2, Itk, Jak1, Jak3, Kdelr1, Klhl14, Klhl6, Klrb1, Lair1, Lat, Lilrb4a, Lmbr1l, Lnx1, Lta, Ltbr, Lyn, Madcam1, Magt1, Mir150, Myoz1, N4bp1, Ncf2, Nedd9, Nfkb2,
Nfkbib, Niban3, Parp14, Pax5, Paxx, Pdcd1, Pdia6, Pik3ap1, Pik3cd, Pik3r1, Pirb, Pkn1, Pld4, Pnp, Polb, Prkcd, Prkdc, Ptpn2, Ptpn22, Ptpn6, Ptprc, Ptprj, Rac2, Rasgrp1, Rassf5,
Rgs1, Rgs13, Rinl, Rorc, Runx1, S1pr2, Samsn1, Sh2b2, Sh3bp2, Siglec1, Siglecg, Sik3, Son, Spi1, Stk4, Tank, Tbrg1, Tg, Timp2, Tlr7, Tlr8, Tnfrsf13b, Tnip1, Traf3ip2, Trex1,
Tyrobp, Was, Wbp1l, Xrcc5, Ydjc, Zc3h12a, Zc3h12c, Zfp318

Gene set: MP_INCREASED_MATURE_B_CELL_NUMBER
greater number of the mature form of B cells, a type of lymphocyte whose defining characteristic is the expression of an immunoglobulin complex
Exact source: MP:0008210
